# mesenchymal to epithelial transition involved in metanephros morphogenesis

Organism: Xenopus tropicalis
Source: Gene Ontology annotations
Aspect: biological process
Evidence codes: IEA electronic annotation

A transition where a mesenchymal cell establishes apical/basolateral polarity,forms intercellular adhesive junctions, synthesizes basement membrane components and becomes an epithelial cell that will contribute to the shaping of the metanephros.

Genes annotated directly (1):
- sall1 (spalt-like transcription factor 1): acts upstream of or within, IEA

Identifier: GO:0003337
Parent terms: is a epithelial cell differentiation involved in kidney development; is a mesenchymal to epithelial transition; part of metanephric renal vesicle morphogenesis
